Glycerophospholipid metabolism
Mus musculus, miEAA, KEGG mature

microRNAs (121):
mmu-miR-3082-5p mmu-miR-24-3p mmu-miR-149-5p mmu-miR-7b-5p mmu-miR-697 mmu-miR-26a-5p mmu-miR-466h-3p mmu-miR-741-3p mmu-miR-297a-5p mmu-miR-15a-5p mmu-miR-3473a mmu-miR-871-5p mmu-miR-3473d mmu-miR-297b-3p mmu-miR-450b-3p mmu-miR-3110-5p mmu-miR-1930-5p mmu-miR-3970 mmu-miR-466e-3p mmu-miR-141-3p mmu-miR-466a-3p mmu-miR-1971 mmu-miR-466f-3p mmu-miR-103-3p mmu-miR-5101
mmu-miR-15b-5p mmu-miR-1903 mmu-miR-3064-5p mmu-miR-330-5p mmu-miR-1960 mmu-miR-5125 mmu-miR-665-3p mmu-miR-5127 mmu-miR-466o-3p mmu-miR-181b-5p mmu-miR-466i-5p mmu-miR-466m-3p mmu-miR-324-3p mmu-miR-124-3p mmu-miR-758-3p mmu-miR-19b-3p mmu-miR-467g mmu-miR-497a-5p mmu-miR-129-2-3p mmu-miR-298-5p mmu-miR-541-5p mmu-miR-409-5p mmu-miR-3093-5p mmu-miR-155-5p mmu-miR-9-5p
mmu-miR-16-5p mmu-miR-3105-5p mmu-miR-669h-3p mmu-miR-466p-3p mmu-miR-128-3p mmu-miR-340-5p mmu-miR-129-1-3p mmu-miR-3473c mmu-miR-375-3p mmu-miR-1192 mmu-miR-425-5p mmu-miR-377-3p mmu-miR-1981-5p mmu-miR-804 mmu-miR-30e-5p mmu-miR-126a-5p mmu-miR-362-3p mmu-miR-466i-3p mmu-miR-301b-3p mmu-miR-3089-5p mmu-miR-3100-5p mmu-miR-1b-5p mmu-miR-362-5p mmu-miR-466b-3p mmu-miR-181a-5p
mmu-miR-466c-3p mmu-miR-342-3p mmu-miR-200a-3p mmu-miR-335-3p mmu-miR-882 mmu-miR-195a-5p mmu-miR-199a-5p mmu-miR-3085-3p mmu-miR-326-3p mmu-miR-1199-5p mmu-miR-322-5p mmu-miR-129-5p mmu-miR-181d-5p mmu-miR-1896 mmu-miR-5123 mmu-miR-1195 mmu-miR-709 mmu-miR-3087-3p mmu-miR-181c-5p mmu-miR-3102-3p mmu-miR-17-5p mmu-miR-150-5p mmu-miR-329-3p mmu-miR-466d-3p mmu-miR-34b-5p
mmu-miR-466k mmu-miR-3093-3p mmu-miR-132-3p mmu-miR-3470b mmu-miR-875-3p mmu-miR-3097-5p mmu-miR-185-5p mmu-miR-690 mmu-miR-136-5p mmu-miR-10a-5p mmu-miR-1907 mmu-miR-712-5p mmu-miR-466l-5p mmu-let-7b-5p mmu-miR-10b-5p mmu-miR-669k-3p mmu-miR-466d-5p mmu-miR-495-3p mmu-miR-687 mmu-miR-674-5p mmu-miR-1942
